# syndactyly type 1

Organism: Danio rerio
Source: Alliance of Genome Resources disease annotations
Evidence codes: IEA electronic annotation

A syndactyly characterized by complete or partial webbing between the third and fourth fingers and/or the second and third toes that has material basis in heterozygous duplication of a region of chromosome 2q34-q36.

Associated genes (2):
- ihha (Indian hedgehog signaling molecule a): implicated via orthology, IEA based on IHH (Hsa)
- ihhb (Indian hedgehog signaling molecule b): implicated via orthology, IEA based on IHH (Hsa)

Identifier: DOID:0111816
Synonyms: CHROMOSOME 2q35 DUPLICATION SYNDROME; SD1; SDTY1; syndactyly type 1, with or without craniosynostosis; syndactyly type I; zygodactyly 2
Parent terms: is a autosomal dominant disease; is a chromosomal duplication syndrome; is a syndactyly
